Organism: Homo sapiens
Source: Harmonizome dataset Pathway Commons Protein-Protein Interactions
Set type: interacting protein
Association: protein-protein associations from low-throughput or high-throughput protein-protein interaction data
Measurement: association by data aggregation

Genes (13):
- GRIN2A (glutamate ionotropic receptor NMDA type subunit 2A)
- CAMK2D (calcium/calmodulin dependent protein kinase II delta)
- ACTN2 (actinin alpha 2)
- CAMK2G (calcium/calmodulin dependent protein kinase II gamma)
- CAMK2B (calcium/calmodulin dependent protein kinase II beta)
- DLG4 (discs large MAGUK scaffold protein 4)
- GRIN2B (glutamate ionotropic receptor NMDA type subunit 2B)
- GRIN1 (glutamate ionotropic receptor NMDA type subunit 1)
- GRIN2D (glutamate ionotropic receptor NMDA type subunit 2D)
- AKAP9 (A-kinase anchoring protein 9)
- NEFL (neurofilament light chain)
- CAMK2A (calcium/calmodulin dependent protein kinase II alpha)
- GRIN2C (glutamate ionotropic receptor NMDA type subunit 2C)

Set: SLC5A11
solute carrier family 5 (sodium/inositol cotransporter), member 11. Cotransporters, such as SLC5A11, represent a major class of proteins that make use of ion gradients to drive active transport for the cellular accumulation of nutrients, neurotransmitters, osmolytes, and ions Roll et al. (2002) [PubMed 12039040].[supplied by OMIM, Mar 2008] (NCBI Entrez Gene Database, 115584)
Link: http://www.ncbi.nlm.nih.gov/gene/115584
